GO0008380 rna splicing
Mus musculus, miEAA, miRWalk GO mature

microRNAs (32):
- mmu-let-7b-5p
- mmu-miR-124-3p
- mmu-miR-133b-3p
- mmu-miR-136-5p
- mmu-miR-149-5p
- mmu-miR-15a-5p
- mmu-miR-17-5p
- mmu-miR-181a-5p
- mmu-miR-190a-5p
- mmu-miR-19b-3p
- mmu-miR-216a-5p
- mmu-miR-223-3p
- mmu-miR-23a-3p
- mmu-miR-23b-3p
- mmu-miR-24-3p
- mmu-miR-26a-5p
- mmu-mir-28a
- mmu-miR-28a-5p
- mmu-miR-297a-5p
- mmu-miR-301b-3p
- mmu-miR-30e-5p
- mmu-miR-324-3p
- mmu-miR-340-5p
- mmu-miR-34b-5p
- mmu-miR-362-5p
- mmu-miR-425-5p
- mmu-mir-505
- mmu-miR-505-3p
- mmu-miR-541-5p
- mmu-miR-758-3p
- mmu-miR-7b-5p
- mmu-miR-9-5p
